posterior group of nuclei, left
Homo sapiens, Harmonizome dataset Allen Brain Atlas Adult Human Brain Tissue Gene Expression Profiles

Set type: tissue
Association: gene-tissue associations by differential expression of gene across tissues
Measurement: gene expression by microarray

High expression (915):
TBK1, TEX30, COL6A5, ASAP1, ADGRG6, ATP2C1, TLK1, LOC100129781, TEAD4, AIRIM, TP53I3, RDH12, CYP27C1, KIRREL3, HABP2, MATN3, HEBP2, KLHL41, NTNG1, CDH6, FRAS1, PRKG2, RAD54B, VANGL1, ARID5B,
KIAA0319, ROBO1, ATAD2, MCF2, GPA33, SEZ6L, SLC23A2, RGS16, MARCHF3, TESK1, GDF10, TCF7L2, ACSL3, ABCB10, TSPAN2, CYLD, CIT, IL1RAP, VOPP1, SHOX2, TINCR, C1orf53, FOXP2, PLEKHG1, TPD52,
PTPN3, LEF1, NPL, INSYN1, EML4, PRR15, STPG1, NTAQ1, KIAA0232, PRXL2A, MEX3B, LOC440434, C1QTNF2, AKR1C1, MYOZ2, MTOR, RORA, OLFM3, GRAMD2A, WNT3, WNT2, GPR4, LSM11, ITSN2, ANKEF1,
MTCH2, ZFHX3, PPP1R17, AKR1C4, BBS7, ENPP1, LKAAEAR1, NMT2, ANKRD9, RAB6D, RTTN, GALNT14, CRYGD, SEMA3E, PLEKHG4B, RNF220, AKR1C3, BRI3, MGC12916, SLITRK6, LILRB3, MANEA, SAMD5, CTNNB1, ERG28,
LHFPL3, EXTL2, KITLG, ADAM12, CARD11, OTOS, ADCY8, PRMT6, CCDC68, DHX58, ABTB3, ILDR2, NMU, CTNND1, PHKB, LHX9, FGF13, DEFB1, WLS, FAM20A, TGOLN2, NOG, TMEM50B, ANKRD34C, INPP4B,
RGS8, SLC38A8, SLC7A3, ALKBH6, CELF2, PALM2AKAP2, CNKSR3, OC90, MEF2A, SH3KBP1, LYPD6, UBE2H, SEL1L2, EGFEM1P, WDR31, SLC35D1, CLPTM1L, DHX36, SMCO2, ELAPOR2, LYPD6B, THSD4, SPHAR, EME1, PCTP,
ZFP64, NEXN, MYO1B, DEFA5, LRRTM1, HSPH1, TNFRSF11A, GSR, KCNQ3, RPEL1, PFKFB2, SYT9, MAP4, TMEM41A, CARTPT, ABCA17P, EAF1, ZNF404, MED19, NSUN3, RCC2, MMP15, PLEKHJ1, RETREG1, PTH2R,
ENOX1, MRPL55, RBBP9, HRH3, HTR7, KDM7A-DT, PLCG2, FAM110A, FZD4, TMEM132C, GNL2, ZDHHC22, PRKCH, ERO1A, PTPN4, LRRC39, CLMN, HES4, PBX4, PRDM15, B3GLCT, SMPX, RASSF3, AMOTL1, DPYS,
XPR1, BDH2, THSD7A, PDGFRL, ATP11C, CHCHD10, CASQ2, GNL3, MMAB, IFT57, RASSF5, TMUB1, SLC17A6, PROX1, PDK3, CNTN4, MRPL3, ANKRD27, LRTM2, SSR3, NUP50, ADARB2, TRPC6, FZD9, OVOS1P,
CYFIP2, NLN, STXBP6, RILP, CCBE1, ADCYAP1, HCFC1R1, ADM, SHISAL1, LRRC66, CPNE7, KCTD17, REEP5, PRSS23, MID2, MCCC2, ABHD12B, VAV3, AKIP1, CYP2J2, SRPK2, ZWINT, LRRTM2, ASCL2, PTPRM,
PCP4, TAFA4, STK38L, MEI1, LOC653513, SAR1A, DRC1, RSRC1, GPR85, TENM4, NAP1L6P, PYCR3, BCHE, ATRN, PCDHB6, EPS15L1, ZMAT4, IMPA1, GALM, QTGAL, GDPD5, ARSA, SLC25A40, PITPNC1, GPC1,
FAR2, TRPM4, DCAF17, CASK, RPE65, CRH, HERC2, SYNRG, BCL3, IFI27L1, UBL4B, STS, SLC8A3, ZNF295-AS1, SULF1, DMBX1, PLS1, LOC100289361, KLHL15, PITPNM1, SLC8A1, SESN3, KRTAP10-7, CALML3, GHR,
CLINT1, OVCH1, OSBPL5, FAM20C, TGFBR1, ARHGAP18, KLF12, ADAMTSL1, LSAMP, ASPM, C3orf70, MDFIC, POLRMT, HCN4, ADCY3, MED12L, PPFIBP1, GTF2IRD1, ZKSCAN3, ZNF260, CTSC, LINC00937, PDE5A, EEA1, ASPG,
SLC25A33, SHQ1, RABAC1, FAM217A, ADGRA1, GLRA3, GPR63, CRACR2A, KCNK2, ST8SIA6, DYNC1H1, TOX3, LRRC49, LACC1, ZBTB3, MRPL34, FAM169A, C2CD2, BSPRY, CPNE4, FLJ38379, LRRN1, PCOLCE2, KCNA4, ATP2A2,
TMOD3, NTS, TTPAL, DBNDD1, PDE4D, TMTC1, C5orf22, AP4E1, UAP1L1, METTL8, NEK11, CLYBL, DNAAF1, C8orf82, NKAPL, CACNA1G, CHRNA2, PC, SULT2B1, TTN, RASL11A, PTPRF, CA12, CACNA1C, SAMTOR,
HDAC5, COL4A3, ENPP5, KLHL13, NOD2, ZNF423, KCNIP4, SAMD15, ENAH, IMPG2, CLDN12, FOXN4, PLEKHA7, SOX14, NKD1, SIPA1L2, FBLN5, KRT31, ICA1, TRPT1, PTHLH, PCDHB14, SNX10, RGS3, FANCF,
STARD4, CHRNA4, UROS, CPLX3, FSTL4, SYNDIG1L, LOC388849, SHISA9, MTMR11, PAQR9, DQX1, YTHDF3, METRNL, JMJD4, ADGRD1, HMGB3, ME3, SLC35B1, TMEM131, USP53, B4GALT6, MRAP2, BCL2, HMGXB3, TM7SF2,
RELCH, E2F7, EHBP1, SPIC, CHAC1, MAP2K2, TMED5, GABBR1, ELAVL1, KCNA5, MRPL41, KLHL5, HMGCLL1, CILK1, RHOBTB1, OTC, LRRC55, PPM1J, CES5A, NHLH2, TWNK, CFAP61, KCNC2, STC2, ZNF449,
TMEM108, IRAG1-AS1, GALNTL6, SNX7, CLASP2, SH3RF2, LINC02870, DNAI2, NAA38, CEBPG, PDCL3, RRP12, XPOT, COMTD1, CHST2, DIPK1B, NUDT18, RBPMS2, TADA3, PPP2CA, AIFM3, SLC3A1, TM9SF1, SH2D4A, ZNF174,
ISG15, CEP70, DNAJC16, CEP126, PAMR1, AURKAIP1, PARP8, PHACTR2, HS3ST5, GAPVD1, DYRK3, GSG1L, CD99L2, SLC14A1, NUDT22, PLAUR, RSPO3, NEK7, RAB39B, MIMS2, DDX10P2, GZF1, PAPPA, ELP3, PRR34,
GTF2H3, HTR7P1, RAB3C, EFNA2, GSTO2, VWDE, LRTM3, SPACA5, CLTCL1, MUM1, ATP1B3, UXS1, VPS4A, TPP2, KCNH5, DNAH5, TMEM141, INSYN2A, DDAH1, ETFDH, ATP6AP2, AGMO, ZBTB21, NDUFS1, DENND2D,
N4BP3, PTPRJ, OR7G1, VWC2L, DHRS4-AS1, CCDC112, RWDD2B, SHISAL2A, CAMK2D, SLC2A6, CHMP7, C1orf94, COPS9, HHIP-AS1, DAPL1, MTX2, OPN1MW, ASIC4, RSU1, DERL1, STRIP2, SMAP1, DTX2, LOC727799, LRPPRC,
CPSF3, LDHD, NLGN4X, PPM1E, RCBTB1, TMEM164, ZAP70, TMEM126B, BRMS1L, RAB4A, RELL2, ADRA1D, RAB6A, LMO1, GSS, DGKI, CCDC122, PPP3CC, PI15, GOLGA2P10, USP32, NDUFB8, COL10A1, MYO9A, WNT5B,
TIMM13, TRMT13, ZNF710, DNAJB4, ITGA4, SCAMP1, GBA1, SIL1, BLTP1, GAL, PTAR1, GRIK1, ASAP1-IT1, NRSN1, ABHD11, ATP6V0B, PDCD1, ZNF175, GRIP2, NDST1, BIRC3, MTMR7, RASAL2, SUSD4, TDRG1,
MCUB, CCNB3, C22orf23, EPN3, NHLH1, FAM167A, NOX5, SRGAP1, PSMB4, CASP9, AVL9, STK24, RUNX1-IT1, STUM, CDK14, PPM1L, DYNC1LI1, TNFAIP3, UNC5B-AS1, GOLGA2P7, PRKX, ZNF513, IDI1, PREPL, CCN4,
OTUB2, MAT1A, TES, SYNGR3, AFG1L, CFAP92, PDCL3P4, IQCH, TMEM184C, ITSN1, TNFRSF19, SREBF1, SH3BGRL2, PPP4R4, PIK3CD, HMGCS1, TMEM65, BMP3, SETD7, ZFHX4, KIAA0825, ZDHHC5, GRIN2D, AKAP6, MEGF9,
MFN2, ATP13A2, WBP4, YOD1, EEF2KMT, MIR31HG, NGLY1, LINC00334, MAP7D2, NSMCE2, COL4A4, PDIA6, PBRM1, NRCAM, TRNP1, RIMS3, ZNF18, ALDH4A1, CAPN13, CYP2C8, FAM90A1, RGS19, ACOT13, TMEM100, PIK3R4,
AAGAB, SOCS6, TUBB3, PDE4A, UQCC5, CDK7, NIPA2, CHRNA3, PCDHGA1, BBOF1, TRPS1, ATL1, ADNP2, LYPD5, FGF7P6, OGFRL1, OCRL, FEM1C, SCAND1, GFPT1, LOC150519, GATD3, ANGPTL6, INSIG2, MLLT3,
SCAP, DHX57, ZHX2, C11orf24, C10orf88, C9orf43, TRIQK, CENPO, CDK12, PSMD8, THEM6, SYCP1, RASGRP2, ALKBH5, AQP6, CCNT2, ITGA5, AZI2, TRIM21, RAP1GDS1, YWHAZ, ADAT2, NFASC, SCN1A, IL17A,
SLC24A3, DYNLT5, CRAT, NRIP3, IGSF3, MTMR9, CHAC2, LMO7DN, TRIM37, ACTA1, SESTD1, CYSRT1, OR3A2, ODAM, RAB8B, ODAD3, MPV17L2, APLP2, TXLNB, CHST10, ITFG1, DZANK1, INPP5A, SLC6A11, COCH,
KATNAL1, PHYHD1, ITGA8, DRC9, ROBO3, IRAG1, ATP6V1B2, FIGN, GNPTG, KAZALD1, RASD2, CS, GOLGA5, SLC1A1, TUBA1B, SLC22A6, AGPAT2, SLC7A8, TTC27, DNAAF5, B3GNT2, INPP5K, OGDHL, RPL34, ST3GAL5,
NALF1, MRPL27, FUCA2, CHRNA5, LOC100128775, WWC1, MXRA5, FJX1, ALKAL2, ANTXR1, UBTD1, SKA3, BHLHE40, ZEB1, CBL, ITPR2, SLC27A4, PTPRA, HYOU1, NADK, IQCJ, SIK3, KAT2A, CHRM2, TANC1,
USP5, COX6A2, PRDM4, RNMT, CD226, ATR, RHEB, HMGCL, PRPS2, GLB1L, TST, NUDT6, PRKAR1A, ASMTL, LSM4, NPEPPS, NXPH1, SIKE1, ZNF41, FKBP2, DNER, SYT11, SDR16C5, MAP4K2, VEGFC,
SOX11, ANKFN1, OPRK1, FAM199X, HOXA7, RNF167, SLC25A16, FGF7, PPP1R12B, DNAJC6, L3MBTL3, FDX1, EIF2AK3, DSTYK, NDUFAF3, SASH1, AASDHPPT, ZNF114, HDC, TOX2, GEMIN6, ABCB6, RGS7BP, F11, TMEM127,
WDR7, EXTL3, ANKRD7, CNNM2, ZNF790, PIK3CB, MICALL2, MAFG, HMGB3P22, OPRM1, SERAC1, STING1, SPTSSB, GADD45GIP1, SRM, EPHX2, NEB, TMEM31, CHRNA6, FAM91A1, OXGR1, ARG2, UST, TMEM232, FAT3,
IFT43, IL1RAPL2, MRPS15, FADS2, FAM135B, RNF19B, SNX29, ELMOD2, CPNE9, MTTP, RHPN2, POMT2, SNAPC1, MIR4435-2HG, MAP3K14, STN1, UTP11, MIIP, CKMT1A, PPP2R5D, PDZD11, FASTK, SLC35C1, VASH2, KANSL1-AS1,
CENPE, MYBPC2, MT1A, NLRP2, TIGD5, MSTN, LRRC7, ARFGAP2, LRRN2, FRMPD1, LPGAT1, GVINP1, FBXO15, NRBF2, GNAL

Low expression (669):
SMG1P2, IER5, MICU2, NPAS1, FOXP4, EIF3E, VMA12, MST1R, GUCY2F, LOC148709, NRM, ZG16B, PGLS, TPT1P4, ZNF611, CHCHD7, PRKG1, ZNF267, SMG1P1, NNAT, SCGB3A1, ALS2CL, CD244, ODF4, LOC100287525,
PRRT4, SLC25A53, SLAMF8, TRAM2, SCGB2B2, SULT1A2, SIAH3, SLC6A16, KRTAP21-1, OR1E1, HDAC10, ST6GALNAC4, MYH14, ITGA11, KRT10, CHST5, FLJ44635, ARHGAP4, ABHD18, PPM1M, TRAF3, SCARA5, CDC20, KCNG1, RPL13AP3,
MIS18A, WFDC8, MYO7A, LOC100287869, ASCL5, PTGR1, MTR, SLC49A3, RIPOR2, PENK, VLDLR-AS1, MAU2, DAB1, ZSCAN10, LAX1, ISCU, LOC100288788, CRABP2, MGC72080, PHLDB3, ILDR1, LIPT2, ZNF789, HCRTR1, CRYM,
LRRC37A3, FIMP1, CYP26B1, KRT18, PIGF, DNAH11, DSCC1, BCORL1, STAG3L1, EDARADD, SOBP, SCAMP1-AS1, GPR119, ZNF395, SAMD1, CCDC185, ZBTB22, ENO1, SPEM1, LSP1, RFTN1, HNRNPA1P12, ZNF324, ZNF700, IRS1,
SMG1, GMCL2, SLC16A8, LINC02693, FLJ30901, KRTAP5-6, TMC5, MAP2K5, HLA-DRB4, TMEM253, ZBTB8OSP1, EIF1P3, CD24, ESD, PGM1, NPTX1, FHL3, RARA, SNED1, RASIP1, NACA, PCSK9, LOC100289290, CCDC149, TP53,
ISLR, TBX1, LCN8, ZNF362, DICER1-AS1, TMEM151B, KRTAP10-8, CNR1, PRAC1, TPO, CTBP2P4, CYTH3, ALKAL1, USP28, PPP1R1C, ZNF253, RHOV, COX19, LMX1A, SMG1P7, PDE1A, LOC100132977, LOC100133315, FBXL9P, PKP1,
CYP1A2, LOC100190986, PLAG1, SECTM1, CTSB, MGAT1, PHOSPHO1, MPPED2, SLC26A1, CFAP107, SYNGR4, SNAI1, CLPSL1, IFNAR2, ATRAID, ZNF562, GTPBP8, PARL, SOWAHA, RAPH1, TMIGD2, AP1S2, EPB41L4A-AS1, CRLF1, AFAP1,
TCF4, MMP16, PCIF1, MLXIP, NACA2, OCM2, SLC27A3, TNRC18, DTL, COG3, ACTG1P4, NPHS1, PABPC3, IL27RA, PTCH2, NOXO1, RPL12, CCZ1B, HLA-J, MIB2, NLRX1, MYO5C, EPHB1, MYOM2, STAC2,
TAS2R31, LOC284837, SPARCL1, MOS, DES, SBNO2, HLA-F, CD6, PHYHIPL, ZFAS1, IGFL3, HNRNPU, C2CD4D, FUT6, STX2, WFIKKN1, PRR11, TMPRSS2, FGFBP3, FAM228B, KRT18P65, FPR2, LTBP2, TLE4, KRTAP6-3,
H3-4, SPMIP3, OR4X1, PRH1, ZDHHC11, TNFRSF10A, KCNT2, INO80E, ZNF56P, C4BPB, LALBA, FBXO22, PPIAP26, DIPK2A, DAB2IP, DNMT3A, CGRRF1, INE1, HAPLN3, OR5H1, OPN4, MYMK, SNORD81, DACH1, FXYD2,
S100P, PDE4C, ZNF398, PYDC1, RYR2, GNRHR2, DDX3Y, TRIP4, ARL4A, SSBP3, LMO2, DEFB4A, CA1, ZNF473, PGAP2, ELF2, FFAR2, ADGRG5, TNFRSF8, ABCA11P, MYH9, RPL7, LOC391334, TXNDC12, EXT1,
SLURP1, ADM5, CNIH1, LOC100128239, GRP, ZNF563, NYX, HAPLN1, SLC25A45, FAM228A, DNAJB7, KRTAP10-11, C20orf181, TSNARE1, ATP9B, NT5C1A, CLCN1, CD300LD-AS1, CALHM2, NUPR2, ACTL9, LIG1, NEUROD2, RPL9, ADGRV1,
RPL10A, PHACTR1, TEK, TMEM105, FOLR2, MAD1L1, TPT1P8, LTO1, WFDC1, OSTN, DEGS2, SSTR2, SSU72P1, C1orf50, ZNRF4, LRCH4, SLC5A2, DDX54, RPL23AP32, RPL29P2, TARM1, TET3, LOC79999, EEF1G, KCNK6,
CCND3, PRTN3, CD99P1, LINC02901, TOR2A, NKX2-6, CSTF2T, ESRP2, FLJ45248, RAB40AL, LOC100286946, MAN1A1, HCAR2, LOC729603, C17orf107, PROCA1, NAB1, MOGS, SLAMF1, TLK2, KRTAP20-1, CNOT9, ATAT1, ETNK1, KLRG1,
NTMT2, SLC37A4, KIR3DL3, RPRML, SNRPE, TMEM239, NOS1, LOC253842, NEURL3, CLEC4G, DSTNP3, LYN, FRG1, TAS2R30, CPLX2, RPS24, RPL10P1, SPPL2A, INS, LOC728100, KRTAP6-2, TNNT2, RSPH10B, SRSF4, MOGAT3,
TFR2, ORC6, HAUS7, FLJ43681, HNRNPH1, ARAP3, LPAR2, NAA35, TMEM128, SUMO1P1, ZNF302, DGKG, LOC100130700, EIF1B, CCZ1, KMT2D, SMPD2, SMG1P5, KIAA1614, SPRR1A, SMIM22, TSPAN19, RFC3, SULF2, EHBP1L1,
HMCES, FSCN2, EXOC3L2, CEACAM19, EIF3L, WTIP, KLHL26, NEUROG3, DHRS7, ERF, HNRNPA2B1, FLJ11292, HELB, RPL27, RPL17P50, SIX6, ST3GAL1, DUS3L, BTBD18, AFAP1L1, LOC646127, CCNB2, NSA2, CBFB, MTCL2,
PHOX2A, LINC01341, ZNF793, CD28, PAX5, LXN, LBX1, PTF1A, RPL21P44, SERTAD4, ZNG1E, SECISBP2, HSD3B7, HMGB3P24, ELOVL3, HLA-K, BTD, BTG1, PEG10, MMP19, ZAR1L, GPR153, LARGE1, H3C15, RPL13AP6,
HNRNPCL1, DUSP23, GRPR, EML6, DUSP8P1, PPP1R16B, HNRNPA1P60, RYK, LRRK1, MXRA7, CRIPTO, TAS2R20, PPP1R21, SMURF1, HOXA11, SNX31, SLC22A10, PSME2, PCID2, IBA57, VIL1, CERS5, DMRTA2, DANCR, PLA2G2C,
ZNF626, LRRC56, HLA-H, ZDHHC8BP, ERBB4, NACA4P, TSTD2, STAG3L2, RPS27A, MFSD2B, DDRGK1, KRTAP12-2, RUSC1-AS1, ZNF536, DIP2A, H2BC5, BAIAP2, AANAT, RBPJP6, HNRNPA1P35, TTLL3, SLC17A7, ZNF446, EOLA1-DT, RCE1,
CCDC47, CYP3A7, SLC7A5P2, SPATA31C1, ZNF559, RNPEP, UTS2R, PTPN1, RPL13AP5, PABPN1, EXOSC6, F5, PAPPA2, CRCP, ANKRD11, SCGN, A1BG, PXN, SAMD4A, NFIB, HMGN1, RAE1, RPS10P7, ORM1, CCL4,
CYP1A1, RPL23, FBLN1, SMCR5, KRTAP5-11, ALPL, KRTAP5-9, TMED4, BCS1L, RSPRY1, SLC35G5, TSEN2, C16orf90, RASGEF1C, ACAP2, FEZ2, TAS2R14, ZNF34, TRH, PRR20A, MAF, LOC90834, CHST12, KCNK1, HUS1B,
BMPER, NR4A2, LOC390282, LINC00938, MYLIP, CCDC177, VASH1, LCE2C, CNPY3, WFDC12, TPT1P9, FREM1, ARPC2, ZNF66, KRTAP4-2, PRR15L, ANKRD49, HLA-DRB5, PTGER4, HNRNPA1P33, C1QTNF12, SRSF2, LOC401913, CCDC144NL, TMSB4X,
ANP32CP, ADRA2C, MRPS11, CD177, FBRS, SEPTIN14, ZNF429, LY6G6C, KCNJ15, RPSAP15, AGPAT4-IT1, GFRA4, BRD7P3, AMZ2P1, LOC100129321, DCAF16, FREM2, MAB21L4, RPS4Y1, TM6SF1, INHBE, NRROS, KRT83, KLK15, BAGE,
LGI2, UNC5A, ALDH16A1, ADAM17, RPL10L, LARGE2, SCNN1D, RPS6KA2, NOVA1, LINC00957, ZNF32, GPR150, DUSP5P1, ECSCR, KRT71, ZDHHC19, ST3GAL6, SFT2D3, MRPS28, OSGIN2, TONSL, ZNF341, ALDH3A1, GSTM2, DPPA5,
CROCC, CCNB1IP1, AQP2, RPL24, TLR9, ZC3H8, VLDLR, RPL4, PDXDC2P, SPNS2, ZC3H12D, RBBP7, SH2D3A, PPAN-P2RY11, APOL5, SP8, OR8G2P, ADAMTS16, CARD16, ABCC12, LACTBL1, LOC100049716, EEF1A1P32, POLR2C, SACK1D,
EBF4, GABRA6, OR2L8, SDHD, KCNG2, NPPA, PDCD2, ANKRD28, POLR1HASP, CHTF8, HGF, EGR2, CKM, PMS2P2, RPL26, ART3, NPEPL1, C10orf95, SLC35F3
